Pathway: sorbitol degradation
Species: Saccharomyces cerevisiae
Database: YeastCyc, ConsensusPathDB

Genes (4):
- HXK1 (hexokinase 1)
- HXK2 (hexokinase 2)
- SOR1 (L-iditol 2-dehydrogenase SOR1)
- SOR2 (L-iditol 2-dehydrogenase SOR2)
